# mental depression

Organism: Homo sapiens
Source: Harmonizome dataset DISEASES Text-mining Gene-Disease Association Evidence Scores
Set type: disease
Association: gene-disease associations from automated text-mining of biomedical literature
Measurement: association by text-mining

Genes (118):
TRH MAOA POMC CRH DISC1 PI4K2B PRL ZNF80 RNF123 SLC4A10 ALG9 PDCD2 PDE4B CDK14 SLC16A8 TSNAX COMT CHRM2 CORT EGOT AVPR1B HTR1A FLNA CLPB BDNF
SLC6A4 TOR1A GABRA5 PDP1 DBH CRHBP IDO1 AHRR GNRH1 EHMT1 AKR1A1 GHRH PSMB4 BPI PLCB1 HTR3A DBI NDEL1 MAOB TES IFI30 GH1 HTR2C PEG10 NKX2-2
SGSH SYNE1 CACNA1C INS ENDOG CCK PCSK7 CLOCK LCT SUCLG2 HP CHRNA1 ALAS1 HPR MGP SLC17A7 DNAH8 DCTN1 CASK DTNBP1 ACHE HNMT EPGN GNAQ IL6
NPS EP300 TP73 SLC6A2 EFS TF PHYH PPARGC1A PRSS21 SP6 GAST TKT LAX1 DRD4 HAND1 PPIG NPY POLG MGAM DRD3 SOX10 P2RX7 CCL11 TPH1 SERPINA6
NRG1 RNASE2 FOXP2 FGD1 DDC PMEL CYP3A4 CCL5 PRRC2A NOS2 SULT2A1 SERPINA1 HK1 CREBBP NR3C1 DCXR NTF3 DRD2
